# poised

Organism: Homo sapiens
Source: Harmonizome dataset GeneRIF Biological Term Annotations
Set type: biological term
Association: gene-biological term associations from literature-supported statements describing functions of genes
Measurement: association by literature curation

Genes (33):
- AFF4 (ALF transcription elongation factor 4)
- BAX (BCL2 associated X, apoptosis regulator)
- BCL2 (BCL2 apoptosis regulator)
- BID (BH3 interacting domain death agonist)
- CD19 (CD19 molecule)
- CEACAM1 (CEA cell adhesion molecule 1)
- CXCR1 (C-X-C motif chemokine receptor 1)
- ESR1 (estrogen receptor 1)
- H2AZ1 (H2A.Z variant histone 1)
- H2BC21 (H2B clustered histone 21)
- IL17A (interleukin 17A)
- IL1B (interleukin 1 beta)
- IRF8 (interferon regulatory factor 8)
- KCNE1 (potassium voltage-gated channel subfamily E regulatory subunit 1)
- KCNQ1 (potassium voltage-gated channel subfamily Q member 1)
- KDM6A (lysine demethylase 6A)
- KDM6B (lysine demethylase 6B)
- LMO1 (LIM domain only 1)
- MMP1 (matrix metallopeptidase 1)
- NUCLEOLIN (nucleolin multifunctional protein)
- PLAU (plasminogen activator, urokinase)
- POLR2M (RNA polymerase II subunit M)
- PPARGC1A (PPARG coactivator 1 alpha)
- RN7SK (RNA component of 7SK nuclear ribonucleoprotein)
- ROR2 (ROR family WNT receptor 2)
- RUNX1 (RUNX family transcription factor 1)
- SNAI1 (snail family transcriptional repressor 1)
- SPI1 (Spi-1 proto-oncogene)
- STAT1 (signal transducer and activator of transcription 1)
- TNFRSF10A (TNF receptor superfamily member 10a)
- TNFSF13B (TNF superfamily member 13b)
- TRIM33 (tripartite motif containing 33)
- WNT3A (Wnt family member 3A)
